Organism: Drosophila melanogaster
Source: Gene Ontology annotations
Aspect: biological process
Evidence codes: IEA electronic annotation; ISS sequence or structural similarity

Genes annotated directly (1):
- Bcat: involved in, IEA; ISS

Further genes annotated to more specific terms (17):
Acat1, BckdhA, BckdhB, CG15093, CG17896, CG3902, CG5805, CG6638, CG8778, Dbct, Dld, Echs1, Hibch, Hmgcl, Mccc1, Mccc2, scu

GO term: branched-chain amino acid metabolic process
The chemical reactions and pathways involving amino acids containing a branched carbon skeleton, comprising isoleucine, leucine and valine.
Identifier: GO:0009081
Synonyms: branched chain family amino acid metabolism
Parent terms: is a amino acid metabolic process; is a carboxylic acid metabolic process
Child terms with annotated genes: L-leucine metabolic process (10); branched-chain amino acid catabolic process (18)
